Phenotype: Fetal onset
Species: Homo sapiens
Database: Human Phenotype Ontology gene annotations
Description: Onset prior to birth but after 8 weeks of embryonic development (corresponding to a gestational age of 10 weeks).
Identifier: HP:0011461
Synonyms: Foetal onset
Parent terms: is a Antenatal onset
Child terms with annotated genes: Third trimester onset (60); Second trimester onset (65); Late first trimester onset (14)

Genes with this phenotype in their diseases (144):
- MKRN3 (makorin ring finger protein 3): Prader-Willi syndrome (OMIM:176270, 146/244)
- LZTR1 (leucine zipper like post translational regulator 1): Noonan syndrome 2 (OMIM:605275, 1/4)
- CHRNG (cholinergic receptor nicotinic gamma subunit): autosomal recessive multiple pterygium syndrome (OMIM:265000, 14/14)
- NPAP1 (nuclear pore associated protein 1): Prader-Willi syndrome (OMIM:176270, 146/244)
- DYNC2LI1 (dynein cytoplasmic 2 light intermediate chain 1): short-rib thoracic dysplasia 15 with polydactyly (OMIM:617088, 3/3)
- PWAR1 (Prader Willi/Angelman region RNA 1): Prader-Willi syndrome (OMIM:176270, 146/244)
- FARSB (phenylalanyl-tRNA synthetase subunit beta): Rajab interstitial lung disease with brain calcifications 1 (OMIM:613658, 1/1)
- MKS1 (MKS transition zone complex subunit 1): Joubert syndrome 28 (OMIM:617121, 1/2)
- FKBP14 (FKBP prolyl isomerase 14): Ehlers-Danlos syndrome, kyphoscoliotic type, 2 (OMIM:614557, 1/1)
- SNAPIN (SNAP associated protein): neurodevelopmental disorder with structural brain abnormalities and craniofacial abnormalities (OMIM:621393, 3/5)
- ALG8 (ALG8 alpha-1,3-glucosyltransferase): ALG8-congenital disorder of glycosylation (OMIM:608104, 2/3)
- RNF2 (ring finger protein 2): Luo-Schoch-Yamamoto syndrome (OMIM:619460, 2/2)
- SOX18 (SRY-box transcription factor 18): hypotrichosis-lymphedema-telangiectasia-renal defect syndrome (OMIM:137940, 1/5)
- INPP4A (inositol polyphosphate-4-phosphatase type I A): neurodevelopmental disorder with growth impairment, quadriparesis, and poor or absent speech (OMIM:621354, 1/9)
- CRNKL1 (crooked neck pre-mRNA splicing factor 1): progressive microcephaly with simplified gyral pattern and cerebellar hypoplasia (OMIM:621436, 10/10)
- DNM1L (dynamin 1L): encephalopathy, lethal, due to defective mitochondrial peroxisomal fission 1 (OMIM:614388, 1/1)
- MEGF10 (multiple EGF like domains 10): MEGF10-related myopathy (OMIM:614399, 5/10)
- XYLT1 (xylosyltransferase 1): Desbuquois dysplasia 2 (OMIM:615777, 7/7)
- PIGA (phosphatidylinositol glycan anchor biosynthesis class A): multiple congenital anomalies-hypotonia-seizures syndrome 2 (OMIM:300868, 2/2)
- OBSL1 (obscurin like cytoskeletal adaptor 1): 3M syndrome 2 (OMIM:612921, 1/1)
- CIROZ (ciliated left-right organizer protein containing ZP-N domains): visceral heterotaxy 14 (OMIM:621080, 3/18)
- KIF7 (kinesin family member 7): hydrolethalus syndrome 2 (OMIM:614120, 4/4)
- TMEM216 (transmembrane protein 216): Meckel syndrome 2 (OMIM:603194, 3/8)
- KIDINS220 (kinase D interacting substrate 220): ventriculomegaly and arthrogryposis (OMIM:619501, 4/4); spastic paraplegia, intellectual disability, nystagmus, and obesity (OMIM:617296, 2/3)
- TNNT2 (troponin T2, cardiac type): dilated cardiomyopathy 1D (OMIM:601494, 1/4)
- ERCC8 (ERCC excision repair 8, CSA ubiquitin ligase complex subunit): Cockayne syndrome type 1 (OMIM:216400, 1/2)
- NRAS (NRAS proto-oncogene, GTPase): Noonan syndrome 6 (OMIM:613224, 4/14)
- SYT2 (synaptotagmin 2): myasthenic syndrome, congenital, 7B, presynaptic, autosomal recessive (OMIM:619461, 3/7)
- SOS1 (SOS Ras/Rac guanine nucleotide exchange factor 1): Noonan syndrome 4 (OMIM:610733, 1/1)
- PRIM1 (DNA primase subunit 1): primordial dwarfism-immunodeficiency-lipodystrophy syndrome (OMIM:620005, 5/5)
- RNU4-2 (RNA, U4 small nuclear 2): neurodevelopmental disorder with hypotonia, brain anomalies, distinctive facies, and absent language (OMIM:620851, 1/1)
- SOX10 (SRY-box transcription factor 10): PCWH syndrome (OMIM:609136, 1/3)
- DVL1 (dishevelled segment polarity protein 1): autosomal dominant Robinow syndrome 2 (OMIM:616331, 1/8)
- SLC35A3 (solute carrier family 35 member A3): autism spectrum disorder - epilepsy - arthrogryposis syndrome (OMIM:615553, 8/8)
- LGI4 (leucine rich repeat LGI family member 4): arthrogryposis multiplex congenita 1, neurogenic, with myelin defect (OMIM:617468, 9/9)
- GNPTAB (N-acetylglucosamine-1-phosphate transferase subunits alpha and beta): mucolipidosis type II (OMIM:252500, 1/7)
- SHQ1 (SHQ1, H/ACA ribonucleoprotein assembly factor): neurodevelopmental disorder with dystonia and seizures (OMIM:619922, 1/1)
- SKIC2 (SKI2 subunit of superkiller complex): trichohepatoenteric syndrome 2 (OMIM:614602, 1/1)
- SNHG14 (small nucleolar RNA host gene 14): Prader-Willi syndrome (OMIM:176270, 146/244)
- RAC1 (Rac family small GTPase 1): intellectual developmental disorder, autosomal dominant 48 (OMIM:617751, 3/7)
- PAICS (phosphoribosylaminoimidazole carboxylase and phosphoribosylaminoimidazolesuccinocarboxamide synthase): PHOSPHORIBOSYLAMINOIMIDAZOLE CARBOXYLASE DEFICIENCY (OMIM:619859, 2/2)
- LBR (lamin B receptor): Greenberg dysplasia (OMIM:215140, 2/2)
- HERC2 (HECT and RLD domain containing E3 ubiquitin protein ligase 2): Prader-Willi syndrome (OMIM:176270, 146/244)
- CC2D2A (coiled-coil and C2 domain containing 2A): Meckel syndrome 6 (OMIM:612284, 11/11)
- WDR19 (WD repeat domain 19): nephronophthisis 13 (OMIM:614377, 1/4)
- SYNE1 (spectrin repeat containing nuclear envelope protein 1): arthrogryposis multiplex congenita 3, myogenic type (OMIM:618484, 3/3)
- ZIC2 (Zic family zinc finger 2): holoprosencephaly 5 (OMIM:609637, 1/1)
- KLF1 (KLF transcription factor 1): anemia, congenital dyserythropoietic, type IVa (OMIM:613673, 1/2)
- TM2D3 (TM2 domain containing 3): neurocardiorenal malformation syndrome (OMIM:621379, 1/4)
- MKRN3-AS1 (MKRN3 antisense RNA 1): Prader-Willi syndrome (OMIM:176270, 146/244)
- KDELR2 (KDEL endoplasmic reticulum protein retention receptor 2): osteogenesis imperfecta, type 21 (OMIM:619131, 2/5)
- MESP2 (mesoderm posterior bHLH transcription factor 2): spondylocostal dysostosis 1, autosomal recessive (OMIM:277300, 2/2)
- TAF2 (TATA-box binding protein associated factor 2): microcephaly-thin corpus callosum-intellectual disability syndrome (OMIM:615599, 2/4)
- KIAA0753 (KIAA0753): short-rib thoracic dysplasia 21 without polydactyly (OMIM:619479, 1/4)
- CCDC134 (coiled-coil domain containing 134): osteogenesis imperfecta, type XXII (OMIM:619795, 2/3)
- CPSF3 (cleavage and polyadenylation specific factor 3): neurodevelopmental disorder with microcephaly, hypotonia, nystagmus, and seizures (OMIM:619876, 2/8)
- PI4KA (phosphatidylinositol 4-kinase alpha): polymicrogyria, perisylvian, with cerebellar hypoplasia and arthrogryposis (OMIM:616531, 3/3)
- STT3B (STT3 oligosaccharyltransferase complex catalytic subunit B): STT3B-congenital disorder of glycosylation (OMIM:615597, 1/1)
- OPA1 (OPA1 mitochondrial dynamin like GTPase): mitochondrial DNA depletion syndrome 14 (OMIM:621481, 1/2)
- PWRN1 (Prader-Willi region non-protein coding RNA 1): Prader-Willi syndrome (OMIM:176270, 146/244)
- EZH2 (enhancer of zeste 2 polycomb repressive complex 2 subunit): Weaver syndrome (OMIM:277590, 3/3)
- CRB2 (crumbs cell polarity complex component 2): ventriculomegaly-cystic kidney disease (OMIM:219730, 6/6)
- CALM2 (calmodulin 2): long QT syndrome 15 (OMIM:616249, 1/1)
- PLOD3 (procollagen-lysine,2-oxoglutarate 5-dioxygenase 3): bone fragility with contractures, arterial rupture, and deafness (OMIM:612394, 2/2)
- MAP3K7 (mitogen-activated protein kinase kinase kinase 7): cardiospondylocarpofacial syndrome (OMIM:157800, 1/1)
- CENPE (centromere protein E): microcephaly 13, primary, autosomal recessive (OMIM:616051, 2/2)
- PLEC (plectin): epidermolysis bullosa simplex 5C, with pyloric atresia (OMIM:612138, 3/3)
- USP18 (ubiquitin specific peptidase 18): pseudo-TORCH syndrome 2 (OMIM:617397, 3/5)
- RIPK4 (receptor interacting serine/threonine kinase 4): Bartsocas-Papas syndrome 1 (OMIM:263650, 1/1)
- P3H1 (prolyl 3-hydroxylase 1): osteogenesis imperfecta type 8 (OMIM:610915, 5/5)
- KMT2D (lysine methyltransferase 2D): Kabuki syndrome 1 (OMIM:147920, 1/1)
- SNORD116-1 (small nucleolar RNA, C/D box 116-1): Prader-Willi syndrome (OMIM:176270, 146/244)
- DEF6 (DEF6 guanine nucleotide exchange factor): immunodeficiency 87 and autoimmunity (OMIM:619573, 2/3)
- CLPB (ClpB family mitochondrial disaggregase): 3-methylglutaconic aciduria, type VIIB (OMIM:616271, 1/5)
- TOGARAM1 (TOG array regulator of axonemal microtubules 1): Joubert syndrome 37 (OMIM:619185, 1/5)
- ZNF526 (zinc finger protein 526): Dentici-Novelli neurodevelopmental syndrome (OMIM:619877, 4/5)
- DHDDS (dehydrodolichyl diphosphate synthase subunit): (OMIM:621567, 1/1)
- DCC (DCC netrin 1 receptor): gaze palsy, familial horizontal, with progressive scoliosis, 2 (OMIM:617542, 1/4)
- GBA1 (glucosylceramidase beta 1): Gaucher disease perinatal lethal (OMIM:608013, 1/1)
- PIGG (phosphatidylinositol glycan anchor biosynthesis class G (EMM blood group)): intellectual disability, autosomal recessive 53 (OMIM:616917, 1/5)
- KIF5C (kinesin family member 5C): complex cortical dysplasia with other brain malformations 2 (OMIM:615282, 4/4)
- TBC1D32 (TBC1 domain family member 32): Alsahan-Harris syndrome (OMIM:621307, 4/8)
- SLC12A1 (solute carrier family 12 member 1): Bartter disease type 1 (OMIM:601678, 5/5)
- ACTG2 (actin gamma 2, smooth muscle): Megacystis-Microcolon-Intestinal Hypoperistalsis Syndrome 5 (OMIM:619431, 1/2)
- RYR1 (ryanodine receptor 1): King Denborough syndrome (OMIM:619542, 1/1)
- GUSB (glucuronidase beta): mucopolysaccharidosis type 7 (OMIM:253220, 11/15)
- MYH11 (myosin heavy chain 11): megacystis-microcolon-intestinal hypoperistalsis syndrome 2 (OMIM:619351, 5/5)
- KIF20A (kinesin family member 20A): cardiomyopathy, familial restrictive, 6 (OMIM:619433, 2/2)
- SLC35D1 (solute carrier family 35 member D1): schneckenbecken dysplasia (OMIM:269250, 2/2)
- HIVEP2 (HIVEP zinc finger 2): intellectual developmental disorder, autosomal dominant 43 (OMIM:616977, 3/6)
- FGF4 (fibroblast growth factor 4): Short-Rib Thoracic Dysplasia 22 without Polydactyly (OMIM:621260, 1/3)
- RNU6ATAC (RNA, U6atac small nuclear): Mendez-Johnson immunoneurologic syndrome (OMIM:621585, 1/3)
- IFIH1 (interferon induced with helicase C domain 1): Aicardi-Goutieres syndrome 7 (OMIM:615846, 2/5)
- KDM6A (lysine demethylase 6A): Kabuki syndrome 1 (OMIM:147920, 1/1)
- RPL10 (ribosomal protein L10): intellectual developmental disorder, X-linked, syndromic 35 (OMIM:300998, 3/4)
- TBX18 (T-box transcription factor 18): congenital anomalies of kidney and urinary tract 2 (OMIM:143400, 3/12)
- SMAD2 (SMAD family member 2): congenital heart defects, multiple types, 8, with or without heterotaxy (OMIM:619657, 1/3)
- TWIST2 (twist family bHLH transcription factor 2): ablepharon macrostomia syndrome (OMIM:200110, 1/10)
- SDHD (succinate dehydrogenase complex subunit D): Mitochondrial Complex II Deficiency Nuclear Type 3 (OMIM:619167, 1/1)
- IL6ST (interleukin 6 cytokine family signal transducer): Stuve-Wiedemann syndrome 2 (OMIM:619751, 6/6)
- CDC42BPB (CDC42 binding protein kinase beta): Chilton-Okur-Chung neurodevelopmental syndrome (OMIM:619841, 6/14)
- TRAIP (TRAF interacting protein): Seckel syndrome 9 (OMIM:616777, 3/3)
- MCM10 (minichromosome maintenance 10 replication initiation factor): immunodeficiency 80 with or without congenital cardiomyopathy (OMIM:619313, 3/3)
- SNORD115-1 (small nucleolar RNA, C/D box 115-1): Prader-Willi syndrome (OMIM:176270, 146/244)
- RAD21 (RAD21 cohesin complex component): Cornelia de Lange syndrome 4 (OMIM:614701, 1/1)
- CHD8 (chromodomain helicase DNA binding protein 8): intellectual developmental disorder with autism and macrocephaly (OMIM:615032, 3/4)
- CPT2 (carnitine palmitoyltransferase 2): carnitine palmitoyl transferase II deficiency, neonatal form (OMIM:608836, 1/1)
- WDR4 (WDR4 tRNA N7-guanosine methyltransferase non-catalytic subunit): Galloway-Mowat syndrome 6 (OMIM:618347, 1/1)
- DONSON (DNA replication fork stabilization factor DONSON): Meier-Gorlin syndrome 10 (OMIM:621528, 1/1)
- PRRX1 (paired related homeobox 1): agnathia-otocephaly complex (OMIM:202650, 3/3)
- SLC30A9 (solute carrier family 30 member 9): psychomotor regression-oculomotor apraxia-movement disorder-nephropathy syndrome (OMIM:617595, 1/1)
- TPM1 (tropomyosin 1): dilated cardiomyopathy 1Y (OMIM:611878, 2/5)
- RPS6KC1 (ribosomal protein S6 kinase C1): neurodevelopmental disorder with spasticity, thin corpus callosum, and decreased brain white matter (OMIM:621460, 1/11)
- NSD2 (nuclear receptor binding SET domain protein 2): Rauch-Steindl syndrome (OMIM:619695, 6/6)
- MSL2 (MSL complex subunit 2): Karayol-Borroto-Haghshenas neurodevelopmental syndrome (OMIM:620985, 1/3)
- FTO (FTO alpha-ketoglutarate dependent dioxygenase): lethal polymalformative syndrome, Boissel type (OMIM:612938, 3/8)
- MAGEL2 (MAGE family member L2): Prader-Willi syndrome (OMIM:176270, 146/244)
- MED16 (mediator complex subunit 16): Guillouet-Gordon syndrome (OMIM:621220, 1/18)
- ZRSR2 (zinc finger CCCH-type, RNA binding motif and serine/arginine rich 2): orofaciodigital syndrome 21 (OMIM:301132, 6/8)
- ALX4 (ALX homeobox 4): frontonasal dysplasia with alopecia and genital anomaly (OMIM:613451, 1/2)
- CDK4 (cyclin dependent kinase 4): primary autosomal recessive microcephaly 31 (OMIM:621507, 1/5)
- TOP2B (DNA topoisomerase II beta): B-cell immunodeficiency, distal limb anomalies, and urogenital malformations (OMIM:609296, 1/4)
- CHUK (component of inhibitor of nuclear factor kappa B kinase complex): cocoon syndrome (OMIM:613630, 2/2)
- CHD7 (chromodomain helicase DNA binding protein 7): CHARGE syndrome (OMIM:214800, 1/3)
- SRSF1 (serine and arginine rich splicing factor 1): neurodevelopmental disorder with dysmorphic facies and behavioral abnormalities (OMIM:620489, 4/11)
- PPP1CB (protein phosphatase 1 catalytic subunit beta): Noonan syndrome-like disorder with loose anagen hair 2 (OMIM:617506, 1/1)
- EXOC7 (exocyst complex component 7): neurodevelopmental disorder with seizures and brain atrophy (OMIM:619072, 2/8)
- VRK1 (VRK serine/threonine kinase 1): pontocerebellar hypoplasia type 1A (OMIM:607596, 1/2)
- COQ4 (coenzyme Q4): neonatal encephalomyopathy-cardiomyopathy-respiratory distress syndrome (OMIM:616276, 3/5)
- DLL3 (delta like canonical Notch ligand 3): spondylocostal dysostosis 1, autosomal recessive (OMIM:277300, 2/2)
- LMNA (lamin A/C): restrictive dermopathy 2 (OMIM:619793, 1/2)
- ATP1A2 (ATPase Na+/K+ transporting subunit alpha 2): fetal akinesia, respiratory insufficiency, microcephaly, polymicrogyria, and dysmorphic facies (OMIM:619602, 3/3)
- FARSA (phenylalanyl-tRNA synthetase subunit alpha): Rajab interstitial lung disease with brain calcifications 2 (OMIM:619013)
- NEK8 (NIMA related kinase 8): polycystic kidney disease 8 (OMIM:620903, 4/19)
- WNT3 (Wnt family member 3): tetraamelia syndrome 1 (OMIM:273395, 4/4)
- PDX1 (pancreatic and duodenal homeobox 1): pancreatic agenesis 1 (OMIM:260370, 2/2)
- NSD1 (nuclear receptor binding SET domain protein 1): Sotos syndrome (OMIM:117550, 3/3)
- CUL7 (cullin 7): 3M syndrome 1 (OMIM:273750, 1/1)
- PLCH1 (phospholipase C eta 1): holoprosencephaly 14 (OMIM:619895, 4/4)
- ASPM (assembly factor for spindle microtubules): microcephaly 5, primary, autosomal recessive (OMIM:608716, 1/1)
- B9D2 (B9 domain containing 2): Meckel syndrome, type 10 (OMIM:614175, 3/3)
- COX16 (cytochrome c oxidase assembly factor COX16): mitochondrial complex IV deficiency, nuclear type 22 (OMIM:619355, 1/2)
- EXOSC9 (exosome component 9): pontocerebellar hypoplasia, type 1D (OMIM:618065, 1/3)
- ZMPSTE24 (zinc metallopeptidase STE24): restrictive dermopathy 1 (OMIM:275210, 7/7)

Further genes annotated to more specific terms (104):
- ACTA1 (actin alpha 1, skeletal muscle)
- ADCY6 (adenylate cyclase 6)
- ADGRG6 (adhesion G protein-coupled receptor G6)
- ALG1 (ALG1 chitobiosyldiphosphodolichol beta-mannosyltransferase)
- ARID2 (AT-rich interaction domain 2)
- ASNS (asparagine synthetase (glutamine-hydrolyzing))
- B4GAT1 (beta-1,4-glucuronyltransferase 1)
- B9D1 (B9 domain containing 1)
- BICD2 (BICD cargo adaptor 2)
- BMPER (BMP binding endothelial regulator)
- BNIP1 (BCL2 interacting protein 1)
- BRD4 (bromodomain containing 4)
- CCDC88C (coiled-coil and HOOK domain protein 88C)
- CNTNAP1 (contactin associated protein 1)
- COASY (Coenzyme A synthase)
- COG8 (component of oligomeric golgi complex 8)
- COL2A1 (collagen type II alpha 1 chain)
- COX18 (cytochrome c oxidase assembly factor COX18)
- CREB3L1 (cAMP responsive element binding protein 3 like 1)
- CRLS1 (cardiolipin synthase 1)
- DEPDC5 (DEP domain containing 5, GATOR1 subcomplex subunit)
- DMRT2 (doublesex and mab-3 related transcription factor 2)
- DST (dystonin)
- EMILIN1 (elastin microfibril interfacer 1)
- ERCC5 (ERCC excision repair 5, endonuclease)
- ERF (ETS2 repressor factor)
- ESAM (endothelial cell adhesion molecule)
- EXOC3L2 (exocyst complex component 3 like 2)
- FAAP100 (FA core complex associated protein 100)
- FGFR3 (fibroblast growth factor receptor 3)
- FH (fumarate hydratase)
- FLNA (filamin A)
- FZR1 (fizzy and cell division cycle 20 related 1)
- GBE1 (1,4-alpha-glucan branching enzyme 1)
- GFRA1 (GDNF family receptor alpha 1)
- GINS1 (GINS complex subunit 1)
- GLDN (gliomedin)
- GRIP1 (glutamate receptor interacting protein 1)
- GTPBP2 (GTP binding protein 2)
- IARS1 (isoleucyl-tRNA synthetase 1)
- IFNG (interferon gamma)
- ITGAV (integrin subunit alpha V)
- KCNK3 (potassium two pore domain channel subfamily K member 3)
- KIF14 (kinesin family member 14)
- KMT2B (lysine methyltransferase 2B)
- L1CAM (L1 cell adhesion molecule)
- LDB3 (LIM domain binding 3)
- LMOD1 (leiomodin 1)
- LSM7 (LSM7 homolog, U6 small nuclear RNA and mRNA degradation associated)
- MAU2 (MAU2 sister chromatid cohesion factor)
- MDFIC (MyoD family inhibitor domain containing)
- MMADHC (metabolism of cobalamin associated D)
- MPDZ (multiple PDZ domain crumbs cell polarity complex component)
- MRPS22 (mitochondrial ribosomal protein S22)
- MYRF (myelin regulatory factor)
- NADK2 (NAD kinase 2, mitochondrial)
- NDUFB11 (NADH:ubiquinone oxidoreductase subunit B11)
- NDUFB7 (NADH:ubiquinone oxidoreductase subunit B7)
- NEXN (nexilin F-actin binding protein)
- NOS3 (nitric oxide synthase 3)
- NUP155 (nucleoporin 155)
- NUP88 (nucleoporin 88)
- PLG (plasminogen)
- PLXND1 (plexin D1)
- POMK (protein O-mannose kinase)
- PPIB (peptidylprolyl isomerase B)
- PPP3CA (protein phosphatase 3 catalytic subunit alpha)
- PRKAG2 (protein kinase AMP-activated non-catalytic subunit gamma 2)
- PYCR1 (pyrroline-5-carboxylate reductase 1)
- RAB34 (RAB34, member RAS oncogene family)
- RECQL4 (RecQ like helicase 4)
- RMRP (RNA component of mitochondrial RNA processing endoribonuclease)
- ROBO1 (roundabout guidance receptor 1)
- RPL26 (ribosomal protein L26)
- RRAGC (Ras related GTP binding C)
- SC5D (sterol-C5-desaturase)
- SCN4A (sodium voltage-gated channel alpha subunit 4)
- SCN5A (sodium voltage-gated channel alpha subunit 5)
- SDHA (succinate dehydrogenase complex flavoprotein subunit A)
- SERPINH1 (serpin family H member 1)
- SIN3A (SIN3 transcription regulator family member A)
- SLC25A19 (solute carrier family 25 member 19)
- SNAP25 (synaptosome associated protein 25)
- SRPK3 (SRSF protein kinase 3)
- STRA6 (signaling receptor and transporter of retinol STRA6)
- SUPT7L (SPT7 like, STAGA complex subunit gamma)
- TBX5 (T-box transcription factor 5)
- TBXT (T-box transcription factor T)
- TCTN3 (tectonic family member 3)
- THOC2 (THO complex subunit 2)
- THSD1 (thrombospondin type 1 domain containing 1)
- TNFRSF11A (TNF receptor superfamily member 11a)
- TRA2B (transformer 2 beta homolog)
- TRIP11 (thyroid hormone receptor interactor 11)
- TRPV6 (transient receptor potential cation channel subfamily V member 6)
- TSC2 (TSC complex subunit 2)
- TXNDC15 (thioredoxin domain containing 15)
- UBR1 (ubiquitin protein ligase E3 component n-recognin 1)
- UNC13A (unc-13 homolog A)
- WSB2 (WD repeat and SOCS box containing 2)
- WT1 (WT1 transcription factor)
- ZFPM2 (zinc finger protein, FOG family member 2)
- ZIC3 (Zic family zinc finger 3)
- ZSWIM6 (zinc finger SWIM-type containing 6)
